Compounds and their targets, DrugCentral
Organism: Zaire ebolavirus

toremifene: Envelope glycoprotein (GP; pKd 4.8; unclassified)
